Organism: Canis lupus familiaris
Source: Gene Ontology annotations
Aspect: biological process
Evidence codes: IEA electronic annotation

Genes annotated directly (1):
- SPI1 (Spi-1 proto-oncogene): involved in, IEA

GO term: regulation of myeloid progenitor cell differentiation
Any process that modulates the frequency, rate or extent of myeloid progenitor cell differentiation.
Identifier: GO:1905453
Parent terms: is a regulation of hematopoietic progenitor cell differentiation
Regulates: regulates myeloid progenitor cell differentiation
